# cytoskeleton morphology: abnormal (benomyl)

Organism: Saccharomyces cerevisiae S288C
Source: Saccharomyces Genome Database phenotype annotations

Genes whose perturbation gives this phenotype (1):
- NPA3 (GTPase NPA3): reduction of function, classical genetics, exposure to sublethal doses of benomyl results in a loss of α-tubulin organization in patches or fil PMID:27965115

Parent terms: is a cytoskeleton morphology: abnormal
